Disease: Monocarboxylate Transporter 1 Deficiency
Species: Homo sapiens
Database: Rat Genome Database disease ontology annotations
Identifier: DOID:9007395
Synonyms: KETOACIDOSIS DUE TO MONOCARBOXYLATE TRANSPORTER-1 DEFICIENCY; MCT1D
Parent terms: is a inherited metabolic disorder; is a Ketosis
Evidence codes: IAGP association of genotype and phenotype

Genes annotated directly (1):
- SLC16A1 (solute carrier family 16 member 1): IAGP from ClinVar; IAGP from OMIM; IAGP from ClinVar PMID:25390740; 1 more
